Relations of Homo sapiens CA8 in curated interaction databases, through Pathway Commons

CA8 interacts with AHSG (IntAct/BioGRID) [PMID 28514442]; ALB (IntAct/BioGRID) [PMID 26186194, 28514442, 33961781]; ATAD5 (BioGRID) [PMID 33961781]; C3 (IntAct/BioGRID) [PMID 28514442, 33961781]; CDSN (IntAct/BioGRID) [PMID 28514442]; CRX (IntAct/BioGRID) [PMID 25416956, 25910212, 31515488]; CST6 (IntAct/BioGRID) [PMID 26186194, 28514442]; ECM1 (IntAct/BioGRID) [PMID 26186194, 28514442]; FGG (IntAct/BioGRID) [PMID 26186194, 28514442, 33961781]; GGA2 (IntAct/BioGRID) [PMID 25416956, 25910212]; HSD17B14 (IntAct/BioGRID) [PMID 25416956, 25910212, 27107012, 31515488, 32296183]; IGHG1 (IntAct) [PMID 28514442]; IGHG2 (IntAct) [PMID 28514442]; IGHG3 (IntAct) [PMID 28514442]; IGKC (IntAct) [PMID 28514442]; IGLL5 (IntAct/BioGRID) [PMID 26186194, 28514442, 33961781]; INTS7 (IntAct/BioGRID) [PMID 25910212]; ITPR1 (IntAct/BioGRID/HPRD) [PMID 12611586, 26186194, 28514442, 33961781]; ITPR2 (IntAct/BioGRID) [PMID 26186194, 28514442, 33961781]; KLHL8 (IntAct/BioGRID) [PMID 32296183]; KLK7 (IntAct/BioGRID) [PMID 26186194, 28514442, 33961781]; LMNB2 (IntAct/BioGRID) [PMID 32296183]; LNX1 (IntAct/BioGRID) [PMID 25416956, 25910212]; LRCH4 (IntAct/BioGRID) [PMID 16169070]; MAGED1 (IntAct/BioGRID) [PMID 25416956, 25910212, 32296183].
CA8 interacts with NMRAL1 (BioGRID) [PMID 31796584]; NR1H3 (HPRD) [PMID 16169070]; PKP1 (BioGRID) [PMID 26186194, 33961781]; POF1B (IntAct/BioGRID) [PMID 26186194, 28514442, 33961781]; PPP2R5A (BioGRID) [PMID 26186194, 28514442, 33961781]; PPP2R5B (BioGRID) [PMID 26186194, 28514442]; PPP2R5C (BioGRID) [PMID 26186194, 28514442, 33961781]; PSMD10 (BioGRID) [PMID 26186194, 28514442]; RAB34 (IntAct/BioGRID) [PMID 25910212]; S100A7 (IntAct/BioGRID) [PMID 26186194, 28514442]; SERPINA1 (IntAct/BioGRID) [PMID 26186194, 28514442, 33961781]; SERPINB2 (IntAct/BioGRID) [PMID 26186194, 28514442, 33961781]; SPDL1 (IntAct/BioGRID) [PMID 25416956, 25910212]; STAT3 (IntAct/BioGRID) [PMID 25814554]; TBX3 (IntAct/BioGRID) [PMID 25416956]; TF (IntAct/BioGRID) [PMID 26186194, 28514442, 33961781].